histone H4 acetylation (GO:0043967)
Mus musculus, miEAA, GO Annotations indirect mature

microRNAs (34):
- mmu-let-7b-5p
- mmu-miR-106a-5p
- mmu-miR-106b-5p
- mmu-miR-149-5p
- mmu-miR-15a-5p
- mmu-miR-17-5p
- mmu-miR-181a-5p
- mmu-miR-20a-5p
- mmu-miR-20b-5p
- mmu-miR-24-3p
- mmu-miR-297a-5p
- mmu-miR-301b-3p
- mmu-miR-3064-5p
- mmu-miR-3076-3p
- mmu-miR-3085-3p
- mmu-miR-3087-3p
- mmu-miR-30e-5p
- mmu-miR-3112-5p
- mmu-miR-340-5p
- mmu-miR-3470b
- mmu-miR-34a-5p
- mmu-miR-376b-3p
- mmu-miR-381-3p
- mmu-miR-466i-3p
- mmu-miR-466l-3p
- mmu-miR-467b-5p
- mmu-miR-467c-5p
- mmu-miR-467d-5p
- mmu-miR-467e-5p
- mmu-miR-467h
- mmu-miR-5101
- mmu-miR-5108
- mmu-miR-539-3p
- mmu-miR-93-5p
